Increased Neuron Number MP:0008947
Mus musculus, Enrichr library MGI Mammalian Phenotype Level 4 2024

Set type: genes associated with a phenotype
Resource: http://www.informatics.jax.org/

Genes (16):
- Arhgap11a (Rho GTPase activating protein 11A)
- Bdnf (brain derived neurotrophic factor)
- C3 (complement component 3)
- Cdkn1a (cyclin dependent kinase inhibitor 1A)
- Cux2 (cut-like homeobox 2)
- Dll1 (delta like canonical Notch ligand 1)
- Dscam (DS cell adhesion molecule)
- Jag1 (jagged 1)
- Lmx1b (LIM homeobox transcription factor 1 beta)
- Mapt (microtubule-associated protein tau)
- Msx1 (msh homeobox 1)
- Ngfr (nerve growth factor receptor (TNFR superfamily, member 16))
- Phox2a (paired-like homeobox 2a)
- Pitx3 (paired-like homeodomain transcription factor 3)
- Spp1 (secreted phosphoprotein 1)
- Sqstm1 (sequestosome 1)
